# abnormal incus short process morphology

Organism: Mus musculus
Source: Mouse Genome Informatics, Mammalian Phenotype annotations of single-gene genotypes

any structural anomaly of the short limb (crus) of the incus that fits into a depression (fossa incudis) in the epitympanic recess; it is attached to the cavity wall by the posterior incudal ligament

Genes whose perturbation gives this phenotype (4):
- Chd7 (chromodomain helicase DNA binding protein 7): Chd7<Looper>/Chd7<+> PMID:24840056
- Fgfr1 (fibroblast growth factor receptor 1): Fgfr1<Hspy>/Fgfr1<+> PMID:15630379
- Lpy: Lpy/Lpy<+> PMID:20057387
- Pou3f3 (POU domain, class 3, transcription factor 3): Pou3f3<tm1Rmc>/Pou3f3<tm1Rmc> PMID:18697905

Further genes annotated to more specific terms (2):
Dlx2, Ednra

Identifier: MP:0030394
Synonyms: abnormal crus breve incudis morphology; abnormal incus short crus morphology; abnormal incus short limb morphology
Parent terms: is a abnormal incus morphology
Child terms with annotated genes: absent incus short process (2)
